Organism: Homo sapiens
Source: DSigDB
Evidence: PubChem bioassay activity

Targets (2):
- ALDH1A1 (aldehyde dehydrogenase 1 family member A1): Potency 19.9526 uM
- NFE2L2 (NFE2 like bZIP transcription factor 2): Potency 30.6379 uM

Compound: BENZYL ACETATE
